Transcription factor: Zfp280d (zinc finger protein 280D)
Species: Mus musculus
Database: DoRothEA, low-confidence levels D and E
Confidence scale: A (highest, curated) to E (lowest, predicted from motifs or co-expression)

Confidence E, positive mode of regulation (627):
Rasa2, Ssbp2, Mindy3, Napepld, Dync2li1, Cep192, Kansl1l, Ift38, Eif4a2, Zbtb10, Zfy2, Armc2, Zbtb38, Pcmtd1, Rfx3, Tbc1d19, Spef2, Kidins220, Rhot1, Pcmtd2, Vps36, Setdb2, Bhlhb9, Fam185a, Mipol1,
Atad2b, Fmr1, Katnal1, Thumpd1, Mns1, Chm, U2surp, Ipo8, Nphp3, Fig4, Ccdc30, Herc4, Sema4f, Kctd7, Shprh, Gprasp2, Eif2d, Cep112, Sos1, Nsun3, Ssty2, AW554918, Arhgap19, Rigi, Zranb2,
Rcn2, Aph1b, Spg11, Zfp160, Senp6, Cfap54, Cwf19l2, Lyrm7, Ints3, Trpm7, Zc2hc1a, Tctn1, Creb1, Bmpr1a, Ap4s1, Wdpcp, Sp4, Wdr48, Lancl1, Tdpoz1, Ccdc90b, Entpd1, Gls, Gtf2a1, Tnrc6c,
Zfp9, Pcdhga6, Crbn, Zfp78, Tbc1d8b, Polr2m, Parp11, Ints8, Mbnl1, Snapc3, Cbfa2t2, Tube1, Arid4a, Zfp60, Spopfm3, Tyw3, Otud6b, Dcun1d4, Zc3h6, Pcdhga7, Pnisr, Qtman, Meis2, Gprasp1, Mcph1,
Cbr4, Atm, Fndc3a, Pon2, Gpbp1, Tbl1xr1, Casd1, Agbl3, Zfp2, Atxn7l1, Gcfc2, Orc5, Spice1, Rbl1, Ift20, Lrp11, Mbtd1, Zc3h12b, Pcdha9, Fign, Prdm5, Efcab6, Arb2a, Galc, Primpol,
Mon2, Pot1b, Rcor3, Mtap, Slc10a7, Alg10, Cnnm3, Tial1, Smarce1, Malrd1, Rabgap1l, Txndc16, Cln5, Lrp6, Fam161a, Eri2, Cntrl, Cep57l1, Ankrd46, Stx7, Tdpoz3, Ift81, Nek9, Kbtbd3, Ptcd2,
Mphosph8, Smim8, Rab11fip2, Zzz3, Aph1c, Sass6, Scai, Cep44, Cibar1, Bltp1, Nek7, Lrig3, Lrch3, Hnrnph3, Ankra2, Dcp1b, Ppp3cb, Rnf146, Zmat1, Usp28, Carf, Rad52, Dtwd1, Atf2, Zmym6,
Rsbn1l, Bbs4, Abhd10, Trip11, Zfp28, Vamp4, Mcmdc2, Mlh3, Uhrf2, Parp16, Tmem50b, Zbtb41, Galnt11, Lmbrd1, Ttc28, Gtpbp10, Pibf1, Fam13c, Ptbp2, Cpsf6, Etfrf1, Map3k7, Mapkapk2, Gab1, Mrps14,
Marchf7, Tdpoz9, Brd10, Sdccag8, Ago3, Stx16, Vezt, Zfp607a, Krit1, Tmpo, Bmi1, Ebf3, Nr3c1, Aplf, Marf1, Zbtb26, Snrnp48, Commd10, Gabpa, Zfp850, Zkscan7, Bclaf3, C2cd5, Yipf4, Exoc1,
Ift74, Efcab7, Armcx2, Mindy2, Haus6, Klf12, Kmt5b, Tasor, Rftn2, Extl2, Supt20, Capn7, Ryk, Pcm1, Fam161b, Phip, Tia1, Xpo1, Zfp532, Ptpdc1, Fam13a, Sanbr, Erbin, Nkap, Fubp1,
Nphp1, Epm2aip1, Zdhhc17, Ric8b, Ikzf5, Ttc21b, Fer, 4930550C14Rik, Abhd3, Alg6, Znhit6, Slc35b3, Cpap, Terf1, Tcf12, Zmym1, Nsl1, Zfp457, Hc, Caps2, Tdpoz7, Smad4, Senp7, Spata6, Snx13,
Rnf180, Spopfm2, Morc3, Cep85l, Tet1, Nacc1, Rnpc3, Odr4, Ccdc152, Phf3, Zfp558, Zfp84, Nek1, Trmt13, Klhl23, Chic1, Ddx17, Prepl, Mllt10, Rbm43, Pabpc5, Fgfr1op2, Zfp638, Hltf, Spin2e,
Nhlrc2, Usp33, Pcnp, Nvl, Synj2bp, Zfp451, Fam228b, Pwwp2a, Zfp82, Cdkn1b, Orc4, Atf7, Fxr1, Zfp322a, Fpgt, Micu3, Mtx3, Zfand1, Glt8d2, Tdpoz2, Smad5, Aadat, Lrrcc1, Klhdc1, Cenpc1,
Zfp607b, Chtop, Furin, Pus10, N4bp2l2, Wdr70, Tdpoz4, Nfib, Cep120, Nmt2, Tmem260, Orc3, Fsd1l, Ccdc171, Rsf1, Cep78, Ppp4c, Rnf217, Nbas, Spin2g, Abraxas1, Tmx3, Etfbkmt, Thyn1, Numb,
Snhg4, Poli, Rbm12b2, Trmt10b, Dpy19l4, Ralgapa1, Ppp1r21, Triqk, Gpr135, Xpa, Vps13c, Fam8a1, Tlk1, Gnpda2, Ap1s2, Ift80, Invs, Pcnx4, Ehbp1, Esr1, Tdrd3, Rufy2, Fam111a, Osgepl1, Fam227b,
Phkb, Zbtb25, Lrrc49, Mdfic, Vps50, Cep63, Elp2, Ccdc112, Lyplal1, Gin1, Casp8ap2, Lrrk2, Igip, Spin2d, Zfp445, Zmym4, Spin2f, Tdpoz5, Exd2, Zfp74, Dmtf1, Inpp5b, Ulk2, Trp53bp1, Vps45,
Cep43, Wdr17, Hace1, Rapgef6, Arhgap21, Tmod2, Ssty1, Zfy1, Mbnl2, Rprd1a, Intu, Vwa8, Clasp2, Czib, Vps41, Rpap2, Pygo1, Cep162, Poc1b, Hikeshi, Fancl, Irf2bp2, Fra10ac1, Rbm26, Zfp90,
Ccdc66, Metap1d, Chd9, Mllt3, Psip1, Zfp397, Stxbp4, Ddx60, Jam2, Cysltr1, Fbxl2, Zfp953, Ice2, Rcbtb2, Ccdc148, Rttn, Stam2, Abi2, Itfg2, Polk, Epc1, Dnajc13, R3hdm2, Saxo6, Ap3m2,
Kcnmb3, Tmem218, Zdhhc15, Arhgap12, Akap11, Csnk1g3, Clcc1, Phf14, Pogz, Anapc4, Hectd2, Ddx50, Zfp595, Gemin8, Ophn1, Rchy1, Map7d3, Rbm12b1, Fbxl4, Kifap3, Unk, Helq, Dzip3, Ppp1r12a, Gatad1,
Spopfm1, Dmtf1l, Slc25a30, Inpp4a, Ttbk2, Cggbp1, Zfp236, Trmt1l, Baz2b, Arl6, Cep290, Zscan26, Bbs7, Rab28, Ube3a, Cox11, Ufsp2, Skp2, Kat6b, Iftap, Zdhhc21, Tcf7l2, Ube3d, Klhl42, Uaca,
Cplane1, Caprin2, Tbck, Ctps2, Alms1, Atf7ip, Rragb, Cep126, 4933427D14Rik, Lrrc34, Dgke, Arfip1, Zfp626, Aebp2, Msh4, Hdx, Tlr5, Pms1, Spin1, Usp48, Washc4, Cep68, Mpdz, 4930503L19Rik, Tfcp2,
Cep97, Mettl25, Exoc6b, Fkbp7, Zfp59, Ccpg1, Eea1, Zfp738, Meox2, Dcaf17, Rasa1, Dusp19, Hp1bp3, Zfp512, Fam149b, Pot1a, Pigk, Trim23, Mettl15, Bbs9, Trappc11, Zc3h7a, Tamm41, 1110004F10Rik, Epc2,
Skic3, Ctdspl2, Zfp422, Zfp354c, Cryzl1, Sclt1, Ttc14, Zfp644, Trpc1, Slc38a6, Klf8, Glcci1, Ints2, Cetn3, Gpatch1, Gopc, Plscr4, Zcwpw2, Tdpoz8, Nab1, Tcf4, Cep57, Cntln, Tceanc, Mlh1,
Phospho2, Uri1, Oma1, Tk2, Crmp1, Kif3a, Dcbld2, Fnta, Fam133b, Supt3, Zfp872, Lats1, Garnl3, Ankar, Gabpb2, Agl, Lca5, Eif2ak2, Zfp618, Bicral, Runx1t1, Cep135, Det1, Ttll7, Nrip2,
Vps54, Zmym5, Zfp62, Mef2c, Tdrd6, Btbd8, Dnajc19, Tdpoz6, Armcx1, Kdm4c, Swt1, Irak1bp1, Gkap1, Cfap418, Spata7, Mtbp, Atp8a1, Togaram1, Pum2, Myo9a, Rfxap, Rimklb, Mettl4, Zfp14, Pura,
Zfp518a, Trdmt1
